GO term: valine-tRNA ligase activity
Species: Dictyostelium discoideum
Database: Gene Ontology annotations
Description: Catalysis of the reaction: L-valine + ATP + tRNA(Val) = L-valyl-tRNA(Val) + AMP + diphosphate + 2 H+.
Identifier: GO:0004832
Synonyms: valyl-tRNA synthetase activity
Parent terms: is a aminoacyl-tRNA ligase activity
Aspect: molecular function
Evidence codes: IBA biological aspect of ancestor; IEA electronic annotation; ISS sequence or structural similarity

Genes annotated directly (2):
- valS1 (valine-tRNA ligase): enables, IEA; ISS; IBA
- valS2 (valine-tRNA ligase): enables, IEA; ISS; IBA
